Set: Cowpox virus CPXV155 protein (gene: CPXV155 CDS)
Species: Homo sapiens
Database: Enrichr library Virus-Host PPI P-HIPSTer 2020
Set type: human proteins that interact, or are predicted to interact, with a virus or viral protein
Resource: http://phipster.org/

Genes (18):
ARHGEF4, ARRB2, ATM, BAG3, CD8A, CSNK2A1, CTNNB1, GRB2, SFN, SRC, STAT1, STAT3, YWHAB, YWHAE, YWHAG, YWHAH, YWHAQ, YWHAZ
